MEOX2 (mesenchyme homeobox 2)
Homo sapiens, ChEA3 tissue library, lung

Content: genes co-expressed with the factor in samples of this tissue

Co-expressed genes (300):
RSPO2, PTPRD, COL21A1, PIEZO2, WNT2, FREM1, APLNR, SULT1E1, PRDM6, TMEM132C, FAT4, LIFR, ADGRB3, NAALAD2, UNC5C, HBG2, HECTD2, GUCY1A2, GATA5, NREP, FREM2, GFRA2, RASL12, PLP1, PTH1R,
STAB2, ARHGAP28, SMARCA5, PRSS35, ZNF300P1, BMP5, ADGRL2, GDF10, ROBO2, FAM162B, GPC3, FAT3, CNTN3, NYNRIN, DACH1, RGS7BP, EDNRA, TGFB3, TCF21, PEG3, ZNF423, COL24A1, ZNF711, TBX4, SCN7A,
COL14A1, ETV5, PLPPR4, PTCH1, NFIB, ITGA8, ZNF704, GAB1, CDO1, PLEKHH2, TIA1, NKD1, YAP1, TRIL, BMP3, PABPC4L, KDR, HFM1, ADH1B, EMID1, CHST2, GUCY1A1, FGFR2, EDN3, ENPEP,
ADGRL3, CPXM1, PPP1R3C, HPSE2, SPON1, MAF, COL6A6, ZEB2, APCDD1, PLXDC2, BMPER, OCA2, ABCA8, AXIN2, COLEC12, SLIT2, MECOM, PCDH12, ARHGAP20, VCAN, CYYR1, ANKRD50, LYVE1, NHSL1, CSRNP3,
PLAGL1, LAMA2, A2M, FZD1, UBTD2, CCDC68, TCF4, CD93, SOX5, ADAMTS15, TBX5, FBN3, DDX17, THSD1, LAMA4, NID1, SLC25A27, TET1, EGFL6, ROR1, KCTD12, ITGA9, HEPH, DCHS1, CCDC8,
TOP2B, CDH11, SPIN1, ST6GALNAC3, FGF10, ZNF662, ZNF248, IGSF10, PLPPR1, MPDZ, SLC1A2, FAM13C, ZNF532, ECM2, COL3A1, PGR, RP5-1052I5.2, SLC16A9, ZNF608, SPECC1L, USP51, NDNF, SMAD4, RBM5, HMGCLL1,
CD34, CALCRL, SEMA3E, AC240274.1, SETBP1, CASD1, BCHE, NDN, MAP3K1, OR5AK4P, ADD3, TRPC6, SPATA6, ZNF354C, HHIP, PHEX, ZDHHC17, EDNRB, MYH10, BMPR2, CTDSP2, PRDM11, KIDINS220, POSTN, SEMA6D,
FAM166AP3, PTPRG, CDH5, CFC1B, FOXP2, C7, CCDC14, ADGRG6, GLI3, OGN, MEIS1, HBG1, ENPP2, PREX2, FILIP1, FREM3, SGCG, KIAA0408, SLC25A36, KLHL3, ZNF334, ADCY8, RBMS3, CXCL12, AKAP11,
HNRNPA1, EXTL2, GPRASP2, GPRASP1, SHROOM4, SENP6, TLE2, MACF1, SPARCL1, DAAM2, ZMYM4, RP11-325P15.1, VSTM4, PHC1, CTXND1, AGTR1, IL33, TEK, EGFEM1P, SULT1C4, RPL15, DMTF1, RNF180, OLFML1, SLC4A4,
EPB41L2, PKN2, ZFYVE16, SESN3, NOTUM, GHR, UTRN, ZNF436, SMTNL2, HS2ST1, ROR2, EPC2, ATP11A, MMP16, RNF144A, DPY19L4, ALDH1A2, RUNX1T1, HMCN1, CCBE1, DOP1A, COL4A1, C1QTNF7, STOX2, RBM26,
PJA2, MEF2C, APC, PALM2AKAP2, SMAD5, COL4A5, APPBP2, KCNK3, DYRK1A, ETV1, MAML2, EPM2AIP1, BLTP1, CTTNBP2, CTNNA3, BMPR1A, FMNL3, FAM184A, KAT6B, GOPC, TMTC2, FRAS1, RBFOX2, QKI, PGM5,
PIP4K2B, KANK2, PRICKLE2, SMAD9, RNY4P13, S1PR1, GABPA, ZMYM2, DISP1, SAMD5, EPHA7, TPT1, IL11RA, TMEM108, CACNA1G, SF3B1, ERG, FNBP1L, B3GALT2, ARHGAP31, MIB1, ZMYND11, ZSCAN23, LUM, SCARB2
